Organism: Homo sapiens
Source: Harmonizome dataset CTD Gene-Chemical Interactions
Set type: chemical
Association: gene-chemical associations by manual literature curation
Measurement: association by literature curation

Genes (7):
CDKN1A, CDKN1B, CTNNB1, CYP2E1, HRAS, IGF2, KRAS

Gene list: vinyl carbamate
A carbamate ester that has formula C3H5NO2. (Chemical Entities of Biological Interest Ontology, CHEBI_27292)
Link: http://ctdbase.org/detail.go?type=chem&acc=C017963
